CDK4 (cyclin dependent kinase 4)
Homo sapiens, KEA3, ARCHS4.coexp library

Content: genes co-expressed with the kinase across public RNA-seq samples

Co-expressed genes (300):
RACGAP1, NEK6, EXO1, MRPL37, HSPD1, NUP107, SRSF9, TUBA1B, CHAF1A, CDKN2C, BAMBI, MYBL2, TUBG1, LMNB1, FARSA, SNRPA, MRPS34, DSE, CACNG4, TTYH3, DTYMK, MEST, ENO1, FKBP4, RRM2,
PCDHGC3, ATAD3A, KLHDC8A, EIF3B, PES1, CBX2, RAN, THOP1, LANCL2, NME2, OLIG2, MAGED1, PA2G4, TSPAN31, RPN2, JPT2, GGH, PCNA, MRPL11, RAC1, EIF4EBP1, MLF2, DPY19L1, CYC1, AHCY,
PSMD8, PPM1G, PSMD3, UQCRC1, TUBB, UNG, RNASEH2A, PSMD2, BIRC5, TYMS, CDCA5, KCNF1, PIK3R2, ST8SIA5, HS6ST1, TMBIM4, RFC3, DDOST, H2AX, CCT5, RCC1, NT5DC2, NCAPD2, SNRPD3, AGT,
COL20A1, DHFR, MRPL12, PRMT1, RFC2, PLOD3, LSM4, C1QL1, GET3, TSFM, PARP1, AURKAIP1, XRCC6, RALY, CALR, GPS1, PDIA6, TCF3, CTDSP2, CBX3, TRIP13, SEC61A1, UBA1, OS9, MDM2,
CDKN2A, RBBP7, DCTN2, PRC1, ZWINT, RRP9, U2AF2, EIF3I, ILF3, POLD1, FANCI, TOMM40, SGTA, PRMT5, CDCA4, RPL8, TRAF4, DTL, NAA10, MCM4, MARS1, PPP5C, BANF1, MCM7, HSD17B10,
TTLL12, RAD54L, RPS5, HNRNPUL1, CENPB, RUVBL2, FEN1, AGAP2, UBE2S, CHCHD2, ARHGAP11A, PGAM1, SAE1, PRELID1, SCARA3, PTPRZ1, SRSF1, PSRC1, SHMT2, EFTUD2, TBK1, KDELR2, ICMT, ALYREF, TFDP1,
KIFC1, PAICS, TUFM, STOML2, CCDC86, SLC25A3, LHFPL3, NCAPG2, NCLN, SEC61G, CENPO, YBX1, P4HB, MTHFD1, SRM, EIF4G1, LRRC59, CDK16, PMP2, PPP1R14B, GLI1, IFRD2, POLR2E, CDC6, GANAB,
NACC1, NME4, MLEC, RPLP0, PIP4K2C, ILF2, ARPC1A, ARCN1, WDR5, VOPP1, KPNB1, MAGED4B, DCTPP1, PHB2, CEP55, MCM3, CFL1, SZRD1, PCDHGB2, NES, KIF2C, USP5, EIF5A, GRIK3, PTMS,
CCT6A, ARMC6, PSMA7, TPX2, HDGF, PSMC3, MCM6, PDIA4, NPM3, TSSK5P, SSRP1, BSG, MLC1, METRN, C1QBP, MELK, WDR77, TCF19, SLC35B2, LMNB2, CCT3, CCNA2, DBI, KIF4A, EIF6,
YKT6, MCM5, POLD2, NOC2L, NME1, PSME3, SF3B4, ITGA7, PHB1, TK1, PKM, AP1S1, AVIL, MDH2, CCT4, KHSRP, DDX54, GPC1, SYDE1, DYNC2I2, SLC39A1, STIP1, VARS1, TRAP1, IRAK1,
SKP2, CDC20, POFUT1, CTPS1, CCT2, MARCHF9, NONO, EBNA1BP2, EEF2, RPL29, CDC45, NCAPH, TRIM28, TRIB2, E2F1, TMED9, SNRPB, FOXM1, SMS, XPOT, NUDC, PTN, GAPDH, EIF4H, RANBP1,
SMARCB1, PPIA, WSCD1, HNRNPAB, RAB34, INCENP, B4GALNT1, MRTO4, MYF5, ATP23, IMPDH2, APEX1, ADRM1, PKMYT1, PYCR1, CCT7, METTL1, FKBP1A, DAG1, ANLN, SF3B3, AIF1L, CADM4, IPO4, ATP5F1B
